# HNRNPL (heterogeneous nuclear ribonucleoprotein L) (part 3 of 3)

Organism: Homo sapiens
Source: TFLink, small- and large-scale evidence

Targets, continued:
SLC9B2, BCL2, MAGOHB, NR3C1, CPNE7, SLC35F5, FEM1B, GSDMA, SDR39U1, NUDT3, CNPY1, ZFHX2, DYNC2I1, DNAJC1, TMEM160, BBS4, NKTR, ACSL6, IFI30, SCN1B, APC2, CHKB-CPT1B, PGBD4, MCPH1, PREPL,
ZNF488, ACAT1, CXorf58, PRELID1, SLC16A14, OSBPL1A, RBM33, DYNLL1, PEG3, DSCC1, UBTD1, MTMR10, CIRBP, MED12L, MDP1, ATXN7L1, MGA, BLM, AARS2, ERCC5, PHF6, PGF, PITHD1, LRRC56, KIAA1191,
APC, NFIA, MIS12, ZNF383, SFT2D1, F10, ST6GALNAC6, R3HCC1, EEFSEC, EP300, ATIC, MLLT10, DGKQ, SNX3, LIMD1, TYK2, EIF4ENIF1, WDR11, SERHL2, PCLO, PRCC, RTN4R, SOS1, SLC6A6, SHISA4,
EVPL, TMEM214, LUC7L, TOE1, PDE4C, SMPD2, RNASEH2C, SPEG, HNRNPA2B1, EEF1AKMT4, SPR, MTREX, MECR, GTF2E2, LZTS2, KAT8, CAMP, HNRNPM, NOL11, REEP2, ITGAE, MYO9B, SMIM19, E2F8, RABEPK,
C19orf48P, NPTX1, ITGA2B, TEX30, ATP8B2, PEX3, PRKRIP1, NUP214, HPGD, SLC25A4, AZIN1, PHF2, SIDT2, CD5, BPIFB4, LITAF, ZNF714, BMP1, ABCG8, ELF2, ATN1, GCC1, ZBTB1, NAALADL2, ZYG11B,
TRIB3, ANPEP, IGF2BP2, HEYL, ZBTB33, APOBEC3D, HIPK3, TSPAN17, RNF123, KCTD7, KIF15, ICE1, CTNNA2, SMPD1, SLC52A1, CUTC, AHCYL1, VPS39, DALRD3, AFF4, GYG1, CREM, SH3RF2, S1PR4, SYTL1,
SH3D19, PCCB, PLPP6, PDLIM1, GNB1L, HIGD1A, MAB21L4, FASTKD1, COA5, USP7, LMTK3, TCF19, LMNB1, FBXO10, COG5, MEA1, YIF1B, ACYP1, FLNB, KCNF1, GLOD5, AMH, MIPOL1, NOP58, MNT,
TPM4, TRAF7, TAOK3, TMEM25, SLC25A1, FSD1, BACE1, MAGI1, RPS3, PFKL, DGKD, EGFL8, TMEM210, FEZ1, DISP2, PPP1R9A, BAHD1, BTBD19, C12orf76, IFT38, CC2D1B, AKR7A2, ACAA1, SULT1E1, SERP1,
MIMS1, KCNT1, EPN1, URM1, FLNC, PABPC1L, TMEM18, ZBTB17, REV3L, PER3, CHD9, STN1, CALB2, CSE1L, CLPB, KDSR, MPV17L, IKBKB, IGFBP2, DCLRE1A, C1orf216, RASAL3, ZNF821, CLNS1A, UBXN4,
HUNK, RORA, UGDH, ALKBH8, OPA1, ZBTB12, PIN4, DDX19B, HEMK2, ARG2, LRCH1, NFIX, ZFAND2A, TIMM9, SSNA1, CHST6, ANKRD39, PDF, GLB1, SPTBN1, GCAT, F12, HDAC5, SLC26A1, ENO3,
ZNF557, STAG2, RIBC2, TM7SF3, GTF2F2, MND1, STK11, SLC16A1, MAD2L1BP, PIAS4, RAB11FIP3, SKA1, PCMTD2, MIDEAS, USP30, PCOLCE2, HBS1L, CBFA2T2, LCTL, LIF, TEAD4, CYTH4, HM13, KCNK15, GHRL,
HPS3, R3HDML, LYPLAL1, AP3S2, DDX1, ASPDH, HSP90B1, PNRC1, MSL2, PLOD2, SOD1, PPP1CA, PLS1, SLX4IP, KLC2, MDH2, C17orf67, SPIRE1, HDGF, LEF1, GFOD2, NAA15, TXNDC5, YIPF3, DHFR2,
SERPINH1, AP3S1, EMP2, RNF220, D2HGDH, DNASE1L1, CD320, MAT2A, SARM1, ERBB2, BCAP29, ESD, KCNN4, PPP2R5E, TGS1, WDR89, DNAJB11, RAD51C, LAP3, SFXN5, DNLZ, P2RX6, ANKRD40, SRRD, CBFA2T3,
ARAP1, LAMTOR1, RNF207, RIMS3, ADAR, INKA1, HLCS, KCNQ2, TBC1D19, PTCH2, NRSN2, F5, SCNN1G, LIMS1, DERL2, EGR1, IKZF5, GMIP, RGS9BP, PKNOX1, HAL, PROKR1, HYCC2, ZBTB35, GRIN1,
ARL3, DNAJB4, MOB4, KLF5, ASAH2B, ARPC4, AHRR, DCAF6, PLD6, PHF1, DDX6, CDC50A, EVI5, KLHL36, PDE4D, SEMA4B, GLG1, GTPBP3, HHEX, MFAP3, HMBS, STK38, MTOR, ENPP1, CLPTM1,
LIN52, NECAB2, FNDC10, ELOVL3, SCAMP3, PPP3CC, GVQW3, KIFC1, ZBTB8A, LZTS3, CDKN2A, CTDP1, GFM1, PTPN18, SCYL1, GOT1, WIZ, PPM1A, EEF1G, ELL2, CNGB1, BRICD5, DYNLT2, CACNA1G, DIS3L2,
CAPN10, VPS54, LGALS7, S100A11, USP8, LRAT, TSLIG1, BAG2, GEN1, UBN1, RAVER1, TGM2, SLC66A3, NFU1, MARCHF10, CEP128, HELZ2, POLA1, MAP4K3, ICAM4, KEAP1, DGKZ, SYT7, ANAPC2, SNTB2,
CTNNA1, HEG1, CD74, UBE2E1, CNOT10, BOLA3, RBM28, KCNQ4, SECTM1, RNF144B, PRPF40A, CEP126, MEX3C, ESYT1, CDK4, FDXACB1, COQ2, PAFAH2, EHBP1L1, CHCHD5, ABCA2, GTF2H4, PEX11A, CREB3, EME1,
SEPTIN2, HSPBP1, ZFP62, C1orf50, KICS2, NCBP3, SAMM50, NUDT14, MANF, ZCCHC7, ATF7IP2, NXT2, COG3, ZNF594, MYL12A, NUBPL, CCT3, NIT1, HEMGN, KAT6A, DCAF15, TIMM17A, RAB11FIP4, COPG1, SDR42E2,
TFR2, ZNF74, CTSD, NOL4L, LPP, BAIAP3, PPP1R3E, LMNA, ATP6V1G2, ST3GAL1, NDUFC2-KCTD14, DCAF1, METTL23, ANAPC4, KCNJ3, DPEP1, PLEKHG6, SELENBP1, SOHLH2, STON1, ARFGAP3, TMEM50A, TTC28, THEM4, PTBP1,
SLCO2B1, MYADM, IHH, ABCG2, MRPL43, TCTN1, NIPAL1, PITX1, RPS18, SEPTIN10, MARCKSL1, RETREG2, SMAD3, BCCIP, CFAP161, MED20, CHPF, AUNIP, CCDC169, RCN3, FAM216A, PERM1, MRNIP, MTMR4, RLIG1,
TSC22D1, PHF20, RTN4IP1, ATP5MF, CILK1, YWHAQ, WDR20, VRK1, PAH, ADGRF3, CBX2, COXFA4L2, CDC42EP1, DLGAP3, TMEM239, TEP1, UBE2F-SCLY, SLC5A10, GALNT1, CARNMT1, REXO1, PRRC1, LSM8, SREK1IP1, YIPF6,
MMP17, GPT, KCTD3, VMP1, CASP7, SPTLC2, OXR1, ATP6V0C, APPL2, UNC93B1, NUDT15, USP36, POLDIP3, MGST2, ICAM1, DEF6, IL1R1, GPALPP1, TNKS2, GTF2H1, WSCD2, PRKAG2, LARGE2, ROCK1, NMRK1,
KLHDC8A, SERPINA6, SLC20A1, LARP1B, DAB2, EIF3G, TOMM70, ZNF180, GRAMD1A, FIGNL1, GPD1, CAMK2N1, CTPS2, CROT, SLC39A7, ARHGEF17, TIFA, PLCG1, MRPL36, COL16A1, MAPK9, PDLIM7, WASL, NDUFA7, POLR1C,
ITGB2, MIGA2, CRKL, DCAF8, PDGFA, PARP11, MPG, ANKRD13C-DT, FAM120B, S100A13, ATP13A1, LSR, IP6K2, PRKACA, TMEM135, ZNF628, TMEM167A, PPARGC1A, IQANK1, TTPAL, CDC37L1, COX5A, H2AX, APCDD1, SIX5,
SEPTIN7, GRPEL1, PRPH, TPK1, MAP4K4, WWP2, ANAPC7, CISH, SNAPC5, DNAAF10, RAB11A, HNRNPH1, KMT5C, NOP53, NUP160, MAN2A2, EMID1, UHRF1, RHOBTB2, FRZB, PYGL, DHX9, HIPK2, ADO, VKORC1,
UBP1, NABP1, BANK1, SPEN, MRPL9, USP3, NECAP1, CD276, SLC1A4, CNBP, GTF3C5, ALG8, ZFHX3, ARHGAP5, AQP3, KPTN, OXA1L, LONP2, H2AC18, PDIA2, ZNF205, MAP2K1, PRDM15, MFNG, MON1B,
ERMAP, ARL6IP4, DAPK2, MICAL3, GPANK1, ALKBH3, GSK3B, CASTOR3P, POLR2A, MCM9, RAI1, PDP2, RABGGTA, POMGNT2, ZFPM2, IGSF11, ICE2, SHISA7, WDR83, ANKRD40CL, ACSS3, DBNL, PPP1R42, TPI1, MRGPRF,
OAT, C8A, POLD1, LPCAT1, ZBED4, NDUFA10, SH3BGR, COX19, IMPA2, AIF1L, NR0B2, WHRN, USP54, IL22RA1, WDR82, ZNF614, THOC2, ABCA7, SLC39A13, SNX22, MRPS35, DOLK, RHBDF2, SGSM1, TLK2,
MYL9, KIAA1217, TM6SF1, TNK2, SLC25A20, SCAMP2, GALT, FBXL9P, AVPR2, CCNG1, L3MBTL4, SNX5, TAF2, BATF2, TEX48, TIMM13, ACP5, FAM161B, IL27RA, TOP6BL, NOC4L, CFAP52, DCXR, MISP, DFFB,
SLC22A4, DAAM1, APAF1, SRRT, PCK1, PRAG1, CIMIP2C, SUMF2, ENPP3, ST3GAL5, SERINC2, EFR3A, LCA5, DDX39B, VEZT, MOSPD3, C7orf25, PITPNA, LDB1, KIF18B, FAM181A, UBA1, ITPRIPL1, ASNS, DHRS7,
RGMB, PCSK4, AMFR, INTS10, THTPA, SNX6, RARS2, TLE5, VPS26C, COX20, LSM6, SLC2A10, NAA60, YEATS2, LGALSL, UEVLD, RAB27B, TRIM24, ZNF446, UNC5A, TRPV2, FBRSL1, CTCF, TGFBR1, C14orf93,
BANP, CASZ1, E2F1, ASB7, SETBP1, RBM22, EPHB6, POM121C, RPS28, NUCLEOLIN, CCHCR1, PISD, ADAM15, MPC1, MIB1, SSBP3, EEF1AKMT1, HP1BP3, SMO, DOCK2, CYGB, RPS16, QSOX1, GET1, FAM3B,
RPL28, NDUFB4, HEXIM2, PTPN2, HUS1, ITPR3, ALDH9A1, AK1, WDR13, ACBD4, SHROOM1, SLC35B3, SHPK, MRPL51, RBM4B, PPDPF, PDS5A, GET4, IMP4, TPP1, BSG, MAP3K8, AP2S1, TPGS1, WDTC1,
MST1R, SEC24A, DUSP22, AGRN, SGO1, RREB1, RRP1B, TMEM192, SLC35A2, NQO2, NR2C2, ASPH, PPHLN1, POFUT3, KMT2A, PHF23, NIPSNAP2, ATL3, AGPAT2, GADD45GIP1, SLC12A9, MEX3B, XRRA1, PSD4, SOCS5,
CACNB3, HSPE1-MOB4, RAB40C, HNRNPK, ACAD11, C5orf15, TBL3, GRN, STK36, SOBP, TMEM132A, MISFA, SPATA13, PLEKHA2, RSF1, SEMA4A, DHRS11, MACO1, CCDC62, KALRN, PLEKHA7, VEZF1, TBC1D9, CERS6, ARRDC1,
MORN2, USP47, INSR, FANCI, CYB5A, FAM133B, ACAP1, AKAP1, TYW1B, SLIT1, OBSCN, MPV17, ATG12, AKTIP, HPRT1, CCDC112, SPINT2, CYREN, CENPC, SAP30L, BMI1, RPL27A, MTERF1, BBS2, SGCE,
CDC14B, PEMT, MAN2B1, TREH, CALR, PKN2, KCNK6, PLD1, ITPKC, BRWD1, PFKFB4, RNF24, RNF4, UQCRC1, PEX12, ACBD7, MYO7A, AHSG, MARF1, TOR1AIP2, SH3YL1, AATF, GIT1, H2BC3, VAV2,
PRR14L, PRKN, SIK3, NMNAT1, LONRF3, LSS, DDX39A, GAS2L1, RPAP1, KLHL9, CHDH, VRK3, ZNF138, CLN5, SLC19A1, GKAP1, LZIC, LIN9, ROBO4, ANKRD49, ZKSCAN3, PIK3R3, HMGCL, SLC38A7, NMB,
PHAF1, CCPG1, OIP5, RNF26, CCDC9B, BORCS8, CYP4F12, MTLN, TOMM6, ZNF526, EPHX2, HIF1AN, PLPP1, DLC1, PFKM, TENT2, ESPN, SNAI1, NUDT6, COA3, SLC66A2, PRMT7, PDE6D, UNC5CL, SH3GLB2,
PIMREG, MFF, SRP54, CAMK2B, SHTN1, VLDLR, EIF2B1, FAM168B, EEF2KMT, CYBA, ZNF805, TMEM14C, FAHD2B, KCNN1, CDHR5, GGPS1, ZBTB5, TMEM138, NBL1, CDIPT, IRGQ, LRPPRC, HDDC2, ARID3B, TOX3,
SLC5A2, NDE1, RIF1, YDJC, RRP9, EPS8L1, ZNF334, TM9SF1, NSRP1, RPL8, SEC31A, UCHL3, RUBCN, ASS1, WDR90, HEY1, TRIM52, ZNF572, TRAIP, SSBP4, SIRPA, SF1, PROCA1, LDHD, DGKE,
CTIF, CYFIP1, CLIC3, MIER1, CUL9, HS1BP3, TRIM27, NDC80, ITM2C, RASGEF1A, TEN1, CARS2, MSH6, MALT1, ZFP64, HSF2BP, LSM3, CEP295, SNF8, LHX2, CDR2, COL9A2, SLC2A11, BRI3, SNX7,
NDUFS5, IRF9, NR1H3, SERPINA5, MECP2, NPAS2, ELP5, TWNK, MTPAP, OPRL1, DHRSX, LSM7, CES2, MARCHF3, FAM114A2, AKAP13, CARINH, ZHX2, BBC3, MRPS27, TMEM201, CAMSAP1, WFDC2, FMNL1, CDC73,
DUSP15, KHDRBS2, SLAIN1, ZFAND5, SLC25A39, PYURF, CHN2, MRAS, LRP2BP, STX1A, TRIM28, IBA57, BLMH, ZFAND4, PATZ1, ETFA, NAA40, MASTL, CSF3R, SVIP, PDHX, HTR5A, NOD2, ULK3, TSPAN16,
HS3ST5, UBE2F, NLRP14, KAT2A, PPP1R9B, RSPH14, EXTL3, GPD2, UCN2, PRMT2IP, VAV1, AP3B2, POFUT2, ZNF524, SLC44A3, CRYBA2, ID4, LCN6, SNRPA1, BUD31, RNF144A, CDON, C6orf62, TRIQK, H2BC17,
SLC17A9, CORO7, VWA5B2, C1orf21, PCBP2, TKFC, TRAPPC5, MRPS15, TNPO1, CLIC4, BRD9, MAP2K2, BEX3, TAMM41, FZD1, ACSL3, SULT1A1, SCAF4, MYL6B, GNB2, CYP46A1, MOB1A, KDELR1, ATP1A1, KANK4,
TARS3, SRSF2, MELK, CPAP, ZNF839, SPTAN1, GGT1, C8orf58, HAUS2, HSD11B2, EEIG1, ZEB1, TNPO2, RAB24, ZKSCAN2, VPS36, MGAT1, LMO7, FERMT1, NOTCH1, JPT2, SOX18, ARHGAP4, KMT5B, PRM3,
DR1, HDAC10, ORC3, TWF2, AZU1, MYH9, CIMIP6, SZRD1, SORBS2, PSMA1, RHBDD1, GPAA1, RANBP6, QTGAL, SGMS1, PCGF5, KLF15, PRRT4, PPA2, SLC25A51, TENT4A, KGD4, MCCC1, ALKBH5, NUP188,
MTFP1, SLC22A3, SVBP, SLC30A1, VILL, SH2D6, ZNF32, CENPS, DUSP6, ALG10, APOA1, RIPK1, POLR3B, NCOA2, PHF12, RNF13, FST, ABR, SPRYD3, NSUN2, PTK7, WDR5, PVR, SCARF1, PPP1R16A,
FBXO17, NFE2L1, ADM, ARHGEF2, ZBTB34, ESRRA, FBXO39, CLOCK, WT1, ADGRL1, LRRFIP2, SLC4A5, PHB2, PSMD8, PCMT1, MLEC, KMT2D, MAP3K11, HACE1, SLC12A2, PRPF19, DOK1, DYM, SMC1A, MISP3,
ITGB1, CCDC80, MANBA, SLC22A6, STAT1, KCNIP2, KLHDC8B, LRRC8B, VWDE, RINL, SHMT2, DGKG, NFKBIE, MTAP, TTC7A, TMEM230, CNEP1R1, MLXIPL, PHF10, VAMP8, SIPA1L3, ARIH2, STX16, AAK1, AGT,
PRDX1, NRL, SLTM, P4HA1, AKAP8, FAM169A, SRC, CLPX, GLO1, MAVS, LMAN1L, TSTD3P, HMGN1, ZNF367, KDM2A, SOCS4, POU2F3, PTPMT1, RPL35A, MPP3, S100A2, VSNL1, KANK2, CRYM, RCOR2,
RABL6, CCDC137, DLL4, ZNF697, ECE2, DIAPH3, NEO1, FRMD6, FLOT1, SATB2, ZZZ3, MAGI3, SEC61A2, GDAP1, C6orf120, AKR1B1, MTFMT, MKRN2, LIPT2, MON2, NPR2, SPATC1L, MLH1, CPD, NDUFV2,
ASB6, JMJD7, FCGRT, TTC3, WDR48, EPHB4, FGFR2, GDI2, RPL10, ETNK1, ZMYM2, ST6GAL1, ENKUR, TRAPPC11, SLC43A2, B4GALT2, MSL3, SLC24A1, HECTD1, ATG9B, SETD2, BTF3L4, ASB1, NRXN2, WBP2,
CREBBP, SP3, C15orf61, DYNLRB2, PALLD, NPC1, EIF1B, RPL3L, SHMT1, RPS6KA1, CA5A, DFFA, ACBD3, MNX1, PTPN9, CENPT, GNA11, MGAT5, HAUS5, GRK6, SDHAF3, SDHD, TICRR, NPEPL1, SGPP1,
PRKD3, GEM, PAN2, RPL6, ASB16, RGS12, NDEL1, TMEM101, FAM114A1, AKT1S1, BPTF, ROGDI, MNMIP1, CRYZL1, ZNF442, TM4SF19, MRPL38, SPATS2, SRCAP, CLSPN, GABARAP, IQCE, CRIP1, ZBTB49, TCEA3,
LDLR, TOP3B, SPG7, COX15, ZFP37, CHST7, WDR77, ZMYND8, PLK1, KIFC3, MAPK14, CD59, CMTR1, PVALEF, COPB1, ANKRD62, DOCK7, P2RX1, EIF2B3, CERS1, LYRM2, UBE2D1, CENPX, MFSD1, FAM111A,
CCNJL, DET1, MDFI, TSC1, MOB3A, ZNF589, ACTG1, MTCH1, UXS1, CCDC61, SCN5A, GPR83, ACP7, CCDC91, NTN4, SAXO2, TAF1B, LTBP4, BMPR2, METRN, SAT1, CMC2, FZD8, ITSN1, DHRS2,
CDK12, SNRPE, ASCC1, HYI, VMA21, CSPP1, ASDURF, POLR1G, SLC45A4, DMXL1, SIGMAR1, MPC2, PIGP, KLRG1, POMK, OTUD1, TUBB2A, MYG1, SMAD4, SNX24, KIF17, TATDN2, NR0B1, MCRS1, PCSK1N,
TNFRSF10A, NEK4, ABCC5, NOP16, PPFIA3, SYNGR1, RPRD1B, BDKRB2, BHLHA15, H2BC12, PTK6, TMEM80, EGLN2, EHBP1, CREBZF, EZH1, RELCH, USH1G, SOAT1, KDELR3, SLC20A2, MED19, GPX3, CCT2, SMARCD2,
POMT2, NDUFAF2, NDUFB3, CLEC18B, QPCTL, NUP43, ZNF780A, STK26, KIAA0513, SEMA6A, PLPP5, DCTN3, SEH1L, GPR108, KIAA0586, M6PR, TEX264, LRRC45, RNASEK-C17orf49, HNRNPA1, FBXO34, CIRSR, AMDHD1, DONSON, ARID3A,
PBK, NFE2L2, TXNDC9, HAGHL, CIC, SCRIB, ZNF84, LSM12, TTLL10, ZNRF2, FASN, TIMCC, VWA7, FBXW8, BIVM, TESK2, RBM10, HEXA, DBNDD1, IL5RA, PSMC3IP, TIMM17B, TAOK1, SCAI, RNF115,
ALKBH2, DIAPH1, SNU13, PRR5L, SLC30A2, CRIPT, TMEM45A, TGFBI, HPCAL1, SMYD4, SIK2, ROR2, CPPED1, RPS8, RNF32, GAMT, ARSA, TESC, DHFR, ZNF670-ZNF695, ANAPC13, CCDC122, CUL1, TZMP1, TMEM60,
UBE2K, SPON2, FN3KRP, NCOA5, CRTC2, TMEM198, TBC1D13, DRC3, ZNF563, FLII, STRADB, BCDIN3D, PRKCG, TMUB2, TUBD1, HTATIP2, SPINDOC, CHD6, CCDC157, DDX21, BMP8B, RASL11A, MFSD2A, KLHL32, JMJD6,
PLCXD3, EPS8, RGS5, HSPA12A, SLC26A6, MICU3, E2F2, CFAP263, PURA, ZNF33B, RUFY1, EPB41L1, AHNAK, PKN3, ZNF185, ZBTB16, FGF1, ECHS1, TEDC2, PDCD2, PBX3, C8orf88, ALDH7A1, PPEF1, TRIM39,
HPD, PMS1, BET1L, DNASE1L2, NKD2, MAP3K13, ARV1, FBXL8, NEIL1, GORAB, FRAT1, PIEZO1, NDUFS6, TMEM259, LAMA5, GPR37L1, NADK, RTRAF, ZNF746, SH3KBP1, ZFP41, FMNL2, FKSG62, VSIG2, EIF5A,
FSCN2, ACSS2, KMT2C, UTP4, UBE2J2, GOPC, SVIL, GSTO2, MAP2K5, SFXN3, AP5S1, MRPL10, YRDC, PTAFR, RNPEPL1, KBTBD6, NIPAL2, BIN2, COL5A3, SYT12, ANGPTL2, MICALL2, MAFG, GZF1, CNBD2,
USE1, NEMF, ACBD5, CNN2, ARHGEF12, MCL1, SLC16A3, KIAA1958, CCDC144NL, PHTF2, CDIP1, OLFM2, KCMF1, FLOT2, COMMD6, MAP3K6, CFAP68, WRNIP1, ZNF800, OSER1, AIFM1, AGFG1, NIN, NVL, TFF2,
INO80C, NOD1, CAMK1D, RNF103, ABRAXAS2, MYBL2, ALG5, HOXA5, TPSG1, ARVCF, MIB2, PRR12, FZD5, PRICKLE3, FGF2, HSPA6, ABCD4, RAN, ASL, GOLGA3, CTRB2, C2CD2, GFI1, SLC13A5, ANXA2R,
RPS6KA5, PPP2R1B, TAGLN2, PRMT5, SRSF4, RRM2B, SLC30A6, ZNF512B, CMTM8, ID2, ALKBH6, PRR19, DZIP1, WDR1, TRAPPC9, TBC1D22A, CDKN1B, POU3F1, ABTB2, STXBP4, VPS37C, ARL14EP, JKAMP, OGFR, RINT1,
SLC25A5, HNF4G, ADARB1, EFHD2, OLFML2A, ATP6V0D1, PSMC4, ANGPTL4, SMIM20, NMT1, EFEMP2, SPCS2, POU2AF1, COBLL1, FUBP3, MATN4, NEURL1B, STARD8, TXNL4A, MIR1915HG, ECD, UPK3A, OSBPL9, RFC3, NUDCD2,
LDHA, DCAF12, CYB5R1, TIRAP, STMN3, ATP6V1G1, PLPPR2, TMEM87B, MYORG, OBI1, RRP36, PRNP, RPL26, AAMP, UBQLN2, OTOF, MT1G, ZFP36L1, PSTPIP1, KLF11, DLG1, FMNL3, STK16, ZSCAN21, MCAM,
DNAH3, GPNMB, AGPAT5, APBA1, CCDC68, ZDHHC17, TNS3, NDUFS4, INTS1, FLYWCH1, FLYWCH2, FOXJ1, HEXB, FAM111B, TNNC1, BCAP31, TMEM11, RPL37A, DNAI1, COL27A1, CORIN, PPCS, ATP10D, ZNF75D, WDR81,
THUMPD1, RBMS1, ZNF544, SLC22A23, CLU, USP4, PLCXD2, BORCS7, SLC38A2, RAD18, CSNK1G2, SLC2A1, FDPS, ZNF248, SH3BGRL2, CCT7, PXDC1, TDP1, UBE4A, CPLANE2, SYT3, ARID1B, LTBP3, PARN, PEX6,
MRPL12, SPC24, PPP2R3C, ZNF202, KCTD18, AK3, OAZ3, ACADVL, PI4KA, TRIO, DNAJC18, RTTN, UBE4B, DENND5A, PPIB, CYP4F2, CSRP1, SH2B3, CCDC127, ZNF570, SCP2, SPATA7, CCT6B, STXBP1, SPOUT1,
SLC38A6, SINHCAF, HLF, GABPA, SYCE1L, NPAT, BAIAP2L2, SRRM2, DARS1, RAB11FIP5, PRKAB2, RHOQ, KCNIP3, MISO1, ALDH18A1, INTS14, ZNF407, TPM3, NEIL3, AP4B1, VIL1, GATAD2B, TGFBR3L, NKIRAS1, NXPE3,
NLRC5, VPS25, ZIM2, KCNMB4, UCP2, MINDY3, TTC21A, NSFL1C, WDR53, POLR1D, ADIPOR1, GART, SLC39A5, ZNF511-PRAP1, MYO19, WDR91, NFKB2, CNIH1, PIK3C2A, RECQL4, TCAP, RHOT2, FKBP4, CLDND2, CDK13,
SNX19, CCDC85C, SBDS, ZBTB7B, ARRDC2, PIGC, NPM2, TMBIM6, DHRS13, GK, NAXE, MYH14, TIMMDC1, PDE7A, MORC3, INTS15, STXBP5, PIGO, VARS1, SETD1A, SULT1A2, TBPL1, PLXNB3, CWC15, ZNF319,
OSBPL7, BIRC3, PDS5B, IL23A, GRIN3B, VWA2, FDFT1, POLR3F, ODAD1, ANKRD11, ZNF346, RRAD, CENATAC, MMACHC, PCYT1A, LRRC41, PLXNC1, SLC9D1, UBE2W, C1S, SYNM, BICRA, PPP1R13L, EPDR1, ZBTB7A,
YKT6, WWC2, PLEKHG3, AGBL3, KDM1B, PAQR4, NDUFS8, ANKMY2, CHD1, TMEM256-PLSCR3, ITIH5, TAF1C, GDE1, RFT1, C17orf100, ZSCAN2, WDR93, COXFA4, DPAGT1, CCDC117, WDFY1, TMED2, ADAMTS16, APTX, ORMDL1,
ADNP2, GSTO1, JAG1, SH2B2, MARK4, WDR86, RBMX, UBE2QL1, CST9, PPP2R5D, ZDHHC4, TMEM150A, TEKT1, MBD3L1, RUFY2, ZNF398, BRCC3, SPTB, SEL1L, TLNRD1, PMF1, SHISA5, UBC, SLC25A29, PCTP,
AHDC1, LRBA, LRFN2, THEM6, MYPOP, ZBTB25, PSMB9, ZNF280B, HS6ST1, DHRS12, SLC16A5, RUNX3, EEF2, UBA7, ENY2, FAM151B, PPRC1, NT5DC2, C3orf18, SERPINE2, RTEL1, MT1E, WDR27, ATP11A, TFIP11,
AURKC, THPO, HOXA4, ANKRD54, SAXO1, HEY2, ARAF, STX3, RAB7B, CCDC38, USP14, PIGQ, SLC23A1, TEAD3, FOXQ1, RGL1, G3BP2, OSBPL2, MTHFD2L, NOP14, GPCPD1, ZNF846, CRYBG1, ABCD1, PRSS12,
RGP1, CUL4A, GREB1, LTAP1, SRD5A3, GPC2, CCP110, NKIRAS2, DAGLA, DPY30, ORAI2, ATP5MC3, SRGAP3, RPGR, PNPLA5, SESN2, MARVELD2, COMMD7, ATP5F1B, MAP3K3, TECPR1, LRRC24, AMN, BLTP1, ANKRD46,
FGF13, ZNF473, DCAF4, NAGK, IDUA, SLC9B1, PTOV1, RALGPS2, WDR70, TRPV3, H2BC26, DHX57, ATP9B, AKT2, STUB1, YY1AP1, PACSIN2, ROR1, NRG2, FIBP, TNIP2, FNDC11, RPL34, SPNS2, CARMIL1,
POLE4, RDH14, ANGPTL6, MAP3K7, BUB1B, ATXN2L, DGAT1, SEMA3G, GARS1, LMBRD2, PSMD13, THUMPD3, GCKR, GGNBP2, ING5, NAA35, DAB1, EEF1AKMT4-ECE2, OSBPL8, CNTROB, TLE1, JADE1, KDM5B, USP32, TUBGCP2,
TJP3, LYRM9, ACADSB, CYP2W1, MORN4, RALB, STAT2, DAO, SDC1, VWCE, CXCL2, ARHGEF18, RHBG, NCAN, COLGALT1, LGI4, GPR180, PPIL4, FBXL5, PHIP, MRPS21, VRTN, PPFIA1, CIAO2A, STXBP6,
PIGB, ADSL, BMP4, SLC11A2, DDX23, JDP2, PITPNB, TMEM165, CRTAP, IKBKE, KARS1, CIAO3, SCNN1D, TICAM1, ASGR2, NPHP1, RNF167, SMC6, CAST, TRIM47, RIOX1, TPM1, PRKCSH, PPP1R15A, ZFP82,
ZNRF3, TMEM175, TECPR2, RBCK1, OPN3, TYMS, SRSF3, PPP1R2, BNIP1, MXRA8, DAP3, ETS2, PALS1, SDK1, SPATA20, FBXL12, EIF2B5, FIGN, SEMA6B, RARG, MDM2, TRIM37, MED13, IGFL4, PRRG1,
ISLR2, SHANK1, SCD, FOXD3, ZBTB24, SLBP, SIRAL2, TAX1BP3, GAL3ST1, PTP4A1, VAMP2, FJX1, VGLL4, TPST1, CCDC106, CHST9, NSMAF, SSTR5, UNC13B, PAF1, LYPD5, GJB1, SMIM12, TRAF6, CHORDC1,
EFNA1, BTBD1, HMG20A, NAPEPLD, SOS2, DMAP1, ADAMTSL5, UQCRH, CETP, ADD2, ACTA1, EPAS1, ZNRF1, MYO6, USP40, RPS20, QNG1, TMEM89, FAM117B, PLEKHF1, NOL10, ELOB, ZNF322, DSC2, WBP1,
NSUN6, APOM, SLC6A4, EXOSC4, CPLX1, GCSH, CEP85, RORC, NAA10, DISC1, PSPH, PDK4, RASSF8, TNFRSF10B, KLHL2, WNT1, PXYLP1, ARFGEF1, GLRA1, TSSK6, PABPC4, NAF1, ITPR2, IL17RC, CRYL1,
PNKP, PPP1R14D, NCAPD2, ARHGEF37, EPHB3, METTL9, UBR4, DEPDC1, PJA2, HLA-B, FBXO25, CRYGN, AP1G2, TRIT1, HECTD4, TREX2, CHAF1B, PRTG, PYCR1, TPMT, ELAPOR1, P2RY8, RBM25, BIRC6, WDR24,
FGGY, PAPSS1, TNRC6C, ITPKA, SEPTIN4, NDST2, SSUH2, ANKRD9, GSTA4, AGBL5, HOOK1, PITRM1, CHRNA2, ATP5IF1, PIP5K1C, TNK1, SNX8, ZBTB8B, DPP9, SOX10, HMGN4, LCNL1, HNRNPUL1, PEPD, NDUFB2,
RPL31, SNAP47, SCNN1A, SPOP, ALDH5A1, NTAN1, SECISBP2L, CD55, KLF6, DDX17, TOP2B, NAIF1, GTF3C3, DENND4B, PRKCZ, FANK1, LCK, C18orf32, ZNF574, CDC42EP4, NHLRC4, ZFPL1, RAB33B, ARHGAP17, ROMO1,
CDO1, STK40, SIVA1, PALM3, MAN1C1, ADGRG3, TTLL1, STK32B, GNMT, SMU1, DLL1, ZNF34, HERC6, CYBC1, C6orf89, GON4L, G6PC3, KIAA1671, ZBTB48, USP39, PPP1CC, GXYLT1, MED13L, HRH3, PLAAT1,
TMEM177, TPD52L2, SLC25A43, MAMSTR, MTIF3, CFDP1, GTPBP1, TADA3, LSM14A, NPDC1, FIBCD1, SMAD5, SH3BP1, AKIRIN1, SH3TC1, NOTUM, PKM, AQP7, FZD6, SLC44A1, AGFG2, THAP12, PHF8, THBS1, ALS2,
SLC41A2, ACVR1C, CHKA, SOD2, IFRD2, GALR1, MTR, RTEL1-TNFRSF6B, APOH, GUCD1, SARAF, LGALS1, SACK1C, PDCL3, TTC13, YLPM1, CXXC5, RNF145, ANG, TIMM8B, MACROH2A1, RABGAP1, TCAIM, NDUFC2, NCOR2,
DLG5, FBXO5, ARL4A, GIPR, MPST, RNASE4, HK1, SARDH, NCOR1, METTL2A, EXOC6B, DBNDD2, CERS2, SEMA4G, CACTIN, PDCD1, NEK3, MAK, FOXO1, ANKRD36, NPRL3, BRF1, CITED2, SSTR3, SPRED2,
FXN, CDC23, ERCC2, FHIP2B, TTPA, TJP1, ITPR1, PSMA6, GOSR1, QKI, SLC35C1, FBXL4, GPSM1, BCL2L13, FAM20A, CETN2, EPB41, ULK4, PIERCE2, PNPLA2, ACOT7, METTL15, SRD5A1, RTN2, MEIOB,
RFX4, WDR45, XPO6, MED15, AAR2, SERPINB6, TIPE1, IL13RA1, SLC35F2, TF, ELMO2, MPHOSPH8, RAC3, COQ6, B3GNT7, RHEB, XRCC5, PIGG, TARBP1, NCAPG, CLCNKB, SLC5A1, RNF166, SPG11, TMEM260,
MCU, CENPE, ENTPD8, HDAC7, CEP95, TTC31, PLEKHB1, MBNL3, PELP1, USP20, USP34, GPS1, TUBB4B, TMEM39A, MAN1A2, NDUFB6, TMPRSS2, CCNC, PIPOX, DDAH1, TMED9, FUOM, CRACR2B, RAB22A, ALDH3B1,
RECQL5, SYNJ2, B3GALT6, MCM10, RALGDS, SLC38A10, STPG3, NDUFAF1, FAM110A, MUC5B, MAST2, ATXN7, SEPTIN9, DICER1, GP1BB, NUP62, ARNT2, WSB2, SLC16A9, PKD1, ZC3H7B, NDUFC1, SKP2, MEGF6, FBXL16,
METTL26, ADPGK, C7orf57, FANCD2, HNRNPLL, S100B, CEP135, ZNF616, FBXO43, FADS1, RFC4, RPL22L1, NELFE, CDCA7L, SENP6, PTPN7, CTBS, TSGA10, MAPK8, SLC5A11, GSTP1, UBL7, CARMIL2, SLC10A7, HNRNPUL2-BSCL2,
CCDC142, ZNF853, IER3IP1, CRB3, RPS6KA4, IER5L, CORO7-PAM16, ATP5PO, ETNK2, ITGB7, C2orf76, ERCC3, CRYBB1, RBM20, EPS15L1, IGF2BP1, ARPC5L, KIF19, TRMT112, DUSP28, TMC7, CUX1, DOK7, VPS16, RBPJ,
ATP5MC1, HECW1, DOHH, FBXL13, WNT5B, MKNK2, STXBP5L, HSF5, CPTP, SNRPB2, IGSF3, ZNF23, TMPO, HLA-C, DMTN, FCHSD2, BAG5, LUZP1, CHEK1, CCDC59, USP25, CEACAM16, BTBD2, EIF3B, LMO2,
KIAA1614, KCNQ5, HSPA9, LRP6, SH2D5, PCED1A, DUSP3, TFAP2E, EGFR, CHFR
